Organism: Gallus gallus
Source: Gene Ontology annotations
Aspect: biological process
Evidence codes: IEA electronic annotation

Genes annotated directly (1):
- ABCB6 (ATP binding cassette subfamily B member 6): involved in, IEA

Further genes annotated to more specific terms (16):
A0A8V0YWF9, ABCB10, ALAS1, BLVRA, COX10, COX15, CPOX, FECH, HMBS, HMOX1, HMOX2, PGRMC1, PPOX, TATDN3, UROD, UROS

GO term: heme metabolic process
The chemical reactions and pathways involving heme, any compound of iron complexed in a porphyrin (tetrapyrrole) ring.
Identifier: GO:0042168
Synonyms: haem metabolic process; haem metabolism; heme metabolism
Parent terms: is a porphyrin-containing compound metabolic process; is a pigment metabolic process
Child terms with annotated genes: heme biosynthetic process (13); heme oxidation (2); heme catabolic process (2)
